Organism: Homo sapiens
Source: miEAA, miRTarBase mature

microRNAs (10):
- hsa-miR-193a-3p
- hsa-miR-193b-3p
- hsa-miR-301a-3p
- hsa-miR-30a-3p
- hsa-miR-30b-5p
- hsa-miR-30c-5p
- hsa-miR-375-3p
- hsa-miR-378a-5p
- hsa-miR-484
- hsa-miR-93-3p

microRNA set: C1QBP
